Organism: Mus musculus
Source: miEAA, miRPathDB GO Biological process mature

microRNAs (4):
- mmu-miR-764-3p
- mmu-miR-5124a
- mmu-miR-540-5p
- mmu-miR-682

microRNA set: organonitrogen compound catabolic process
